Organism: Danio rerio
Source: Gene Ontology annotations
Aspect: molecular function
Evidence codes: IBA biological aspect of ancestor

Genes annotated directly (1):
- gnrh3 (gonadotropin-releasing hormone 3): enables, IBA

GO term: gonadotropin hormone-releasing hormone activity
The action characteristic of gonadotropin hormone-releasing hormone (GnRH), any of a family of decapeptide amide hormones that are released by the hypothalamus in response to neural and/or chemical stimuli. In at least mammals, upon receptor binding, GnRH causes the release of follicle-stimulating hormone (FSH) and luteinizing hormone (LH) by the anterior pituitary.
Identifier: GO:0005183
Synonyms: GnRH activity; gonadotrophin hormone-releasing hormone activity; LH/FSH-RF; LHRH activity; luteinizing hormone-releasing factor activity; luteinizing hormone-releasing hormone activity
Parent terms: is a hormone activity
